fucose transmembrane transport
Candida albicans SC5314, Gene Ontology annotations

The process in which fucose is transported across a lipid bilayer, from one side of a membrane to the other. Fucose is 6-deoxygalactose and has two enantiomers, D-fucose and L-fucose.

Identifier: GO:0015756
Parent terms: is a hexose transmembrane transport
Aspect: biological process
Evidence codes: ISS sequence or structural similarity

Genes annotated directly (1):
- CAALFM_C209280CA (uncharacterized protein): acts upstream of or within, ISS PMID:19055746
